# inner CP in dorsomedial frontal cortex

Organism: Homo sapiens
Source: Harmonizome dataset Allen Brain Atlas Prenatal Human Brain Tissue Gene Expression Profiles
Set type: tissue
Association: gene-tissue associations by differential expression of gene across tissues
Measurement: gene expression by microarray

High expression (1503):
UFD1, C1orf50, AGRN, SMR3B, KRTAP26-1, BUD31, TRNAU1AP, OXLD1, RABEPK, NUDT3, ADAM7, LILRA4, GPR157, IFT20, LAMTOR1, LOC100131943, BSND, FAM124A, LOC388955, BORCS8-MEF2B, UBQLN1, KRT13, C17orf58, ZFAND2B, BGN,
DEFB118, FCAR, COMMD5, WHR1, ATP5MF, PAM16, SLC22A31, AKAP4, TAS2R45, RBMX2, DRAP1, EEF1AKMT1, LOC729887, COQ3, PRDX3, SYP, SLC28A3, LENG1, AKR1C6P, ARPC3P3, ASB18, CYP2D7, G6PD, KDM1B, POLR3K,
WRNIP1, SURF2, MRPL24, HMGCLL1, LOC100288233, ATP5PDP3, WFDC13, COMMD7, TRIM36, MIEN1, CD164L2, TUBA3D, SULT1A3, SPEM1, DCTN3, POP7, OR7G3, PRICKLE4, LEMD2, LOC400943, CCNQP1, BAD, PMS2P2, KLHDC3, ARPC4,
SERF1B, DPH2, KRTAP13-4, MAGEB18, NPC1, PINX1, ASB10, RBFA, CMC2, OR52E2, LOC650157, NR2C2AP, GFI1B, SNX15, LSM1, PPIAP26, NIPSNAP1, PMS2P10, TNR, TAS2R41, STMP1, BANF1, CIBAR1P2, PMS2P4, GNG13,
DTX2P1-UPK3BP1-PMS2P11, FRG2C, LTA, MED31, BPHL, ZNF486, TRAPPC3, KRTAP10-8, MPG, UQCC6, KRTAP4-4, ZAR1L, TUBA3E, CCNQ, ZNF821, NDUFAF5, ZNF485, ACYP2, TMEM94, DCTPP1, LOC100289143, PARD6A, OR2G6, FKBP1A, LOC100132319,
KRTAP5-11, MRPS34, CTSD, COA6, RNF113B, FUNDC2, KIR2DS4, CASQ2, MED19, SERP2, TRMT61A, PSMB3, PMS2P1, SLC25A26, CAPNS2, USF1, NDUFAF2, EEF1A1P32, CD2, LCN6, MRPL12, SPRR2D, LOC645181, OR51G2, TTC1,
NUDT14, SSNA1, KRT32, MYL2, TSLIG2, GTF3C1, BID, P2RY4, PASK, TOX, PMS2P3, LENG9, GET3, TIMM22, TMSB4X, TINAGL1, TRAF4, LOC131055, SLC66A1, MCRIP1, KRTAP12-1, RXYLT1, YAE1, CREB3, OR4D10,
HOXD12, CCR2, LRRC27, FAM32A, DCTN2, LOC392352, FFAR1, LOC284825, MRPS23, ZNF593, PAQR7, NPFFR1, ABTB1, LTBP2, CARNMT1, NSDHL, ANAPC15, PRELID1P1, CSNK1D, HEBP2, INO80B, YWHAEP5, MTMR9LP, NOC2L, SAC3D1,
DMP1, ME3, EMID1, HINT2, CPB1, PYM1, JMJD1C-AS1, NHERF2, SMIM11, GABRQ, ZFAND2A, NDFIP1, H1-8, PDCD5, DUOXA1, HAND1, ATXN7L1, BCAS4, BCL7B, C1QBP, NHP2, MRPS28, SPTBN2, TRIM61, N4BP1,
ANKRD39, SNHG17, CCDC107, YWHAE, PSMB11, LARS2, CD27-AS1, MAPKAPK5, RPP21, BAHD1, LOC643923, TM6SF1, HTRA2, NHSL3, RXRB, TSLP, ENSA, NCBP2AS2, SNX18, MSL3, EIF3IP1, SDHAF1, TAAR2, SUCLG1, COPE,
TRPC5, FLAD1, RALYL, SOSTDC1, NRL, LAMTOR2, THTPA, GADD45GIP1, RPL13AP3, DCAF10, TTC31, GPD1L, BEST2, MST1R, AKR1C1, ACTR3BP2, PRG3, CYB561D1, CDK3, VMA22, FSAF1, PRIMA1, PROX2, OVOL3, ADISSP,
CWC15, PKIG, MRPS26, SELENOS, POLE4, FKBP4, ATP5F1C, CTNNBIP1, FBXO4, CHFR, NDUFA11, TNFSF14, KCNG4, BOD1, LOC100287852, BCL2L15, WNT3A, REX1BD, TTC36, COP1, TOMM20, PIP4P1, TMSB4XP8, MRPS6, UTP18,
POLB, GMPR2, GLMP, TOR1A, NFKBIE, LINC00526, OCIAD1, WNT9B, FCER2, FRG1BP, DDA1, APCDD1L, XRCC6P5, COX17, CRPPA, UGT2B15, SYS1, TBX21, LETR1, NMRK2, KRTAP10-9, EID2, KRTAP5-9, HMGB1P16, KRTAP20-2,
LTAP1, GRK7, MOSPD3, ZNF232, SOX18, PMS2P5, CYP2F1, RWDD2A, CXCR1, KRTAP10-11, LRRC74BNL, MOGAT3, LOC728739, FSTL3, LOC100128816, APTX, PARL, RCAN1, ANKRD34B, LOC554206, MRPS33, ZPR1, TUBAL3, INO80E, ABCG8,
KRTAP5-6, SURF1, AKR1C3, BNIP1, NDUFAF6, RIOK1, ZP2, SDHAF4, PCGF1, KRT33A, MRPL44, GTF2E2, C9orf78, MEIS3, SDK2, C17orf100, UXS1, BIN3-IT1, LINC00938, CYP2W1, PRAMEF12, NUP42, POLR3D, WFDC12, ACTR3B,
MED10, CASTOR3P, OR8H1, JMJD7, CFL1, PNPLA1, ERP29, PARP10, MRPL18, ZNF428, TIMM23, CNOT9, PDZD11, MAPKAPK5-AS1, IL9R, CCDC169, IFT140, RSL1D1, SERF1A, EIF4E3, STRA13, GPR15LG, UBL4A, RPL3L, RASSF1,
STEAP4, KCNG3, FBXO44, CDC34, IKBKG, APOL1, YRDC, TAAR8, LINC02870, ACTL6B, SPRR2A, PSMG3, LAGE3P1, CIBAR1, LALBA, FZD4, OR8B2, ACVR1B, SCNM1, ARMC6, SF3B5, CIAO3, SNAI1, LUC7L, ACTRT2,
GET4, PDCD2L, NEDD9, PSMC3, FLJ22184, GOSR2, SSU72P1, VSTM2B, FOXR1, LOC342541, SMARCB1, CLPS, PPIAP31, SLC22A10, ELMO1, TMEM143, THOC7, PKD2L1, SDHCP2, LDB2, TOMM6, KLK6, MSANTD3, MZT2B, RALB,
GDF5, SPACA1, NKX6-3, DPY30, SDHAF2, PEX39, LOC100129138, EIF2B4, KRTAP3-2, TMEM183A, KRT31, ALKBH2, EPS8L3, SCGB3A2, SMIM22, HTATIP2, INHBC, FIS1, TCEA2, OR14A16, PTPRU, OR52R1, RPUSD4, PSMA7, MACROD2,
CNIH3, GOLT1B, CUL4A, CENPT, HRAS, SPRR2C, SEBOX, IMP3, TIMCCP1, HINT3, ZMAT5, CIAPIN1, LRRC63, SERPINI1, MATCAP2, BABAM1, BOD1L2, ZNF329, SMS, VPS72, MPV17L2, METTL22, MROH2A, PPP1R15A, CSRP2,
KRTAP6-1, ITSN1, TTLL12, OR8G2P, MOK, PRADC1, RNF5P1, PKN1, AGAP11, TOMM34, ZNF510, MTFR1L, ARL8A, CLDN9, ATP5MC1P5, TIGD3, OGG1, PSMA2, UBE2E1, B3GNT2, MPPE1, CBARP, TRIM51, SYNDIG1, TRPV6,
SPACA7, STX5, CHPT1, LYRM1, TXN2, KLK4, UBE2Q2, TOMM40L, OR1S2, GRIP1, SUN5, CRYBB2, PTK2B, NSG1, PDCD2, ATF4, LSM10, PSMD13, FLG, PHF5A, SLC1A7, KRTAP11-1, RUNDC3A, MRPS11, RFLNA,
SPTAN1, SRSF6, ANKRD53, INTS12, GIPC1, C9orf40, LOC647030, DEFB114, COQ4, LVRN, MSL3B, POLR2F, ZNHIT3, GPR37, KLK3, NARF, KRTAP23-1, FLJ20712, METTL9, POLR3F, CRYGS, KRT34, OR2M1P, PIGS, NAA40,
MDP1, CHKB, AOC4P, TSC22D1, LOC441528, DDX41, PRSS27, DBNL, TIMM17B, PYCR2, COPS5, LINC00663, COX7A2L, ARF5, RPRM, LINC02145, PIN1P1, OMP, COMTD1, UBE2L6, OR2M3, CTSE, LOC100132147, RLN3, DLL3,
MVD, PDILT, PHF23, LOC100133211, DGUOK, CORO7, PHF1, RNF5, ZMYND15, EIF4BP3, LNX2, PVRIG, ATP5MJ, KCTD13, CFAP157, UBE2J2, CSNK1G2, CLDN20, IGLON5, PDE6D, SLC6A19, SPAM1, SFXN4, LOC389705, ADAMTS14,
PSMG4, EPM2A, SLC25A45, KRTAP5-3, OR7A17, AKR1B10P1, RSL24D1P11, RAB39B, MRPL38, OR52W1, PEX26, SMIM14, TMEM62, FAM149A, ZNF81, HYAL1, CEACAM21, ADCY7, ZNF669, SEPTIN3, PFN1, USE1, MASP1, SORBS3, EEF1A2,
LINC01003, MRM1, CHRNB1, ZDHHC19, MRPL33, C8A, EPN1, SKIC8, MORN3, INCA1, ZNF789, ALKBH4, EOLA1, PNLIP, REG1CP, PRRT1, CHPF, TOP6BL, LOC402644, ARFGAP3, ANO4, ERH, NT5M, LOC643630, GUCA2A,
KRABD4, FOXA3, NDUFV2, ZSWIM7, PDAP1, SPINDOC, C11ORF48, PSMA5, TUBA4B, C4BPA, PSME3IP1, GLRX2, CTNNBL1, CCKBR, MPP3, OR10K1, POU2AF2, NFU1, POU2F3, IFNL3, ABCF2, RBBP8NL, MLST8, UBTFL1, ZNF32,
F2, KBTBD13, TTC5, GNLY, MRPL14, PRSS23, TKT, CYB5B, CACNA2D1, ALDH3A1, ZNF28, RHOB, LOC145783, PELI3, VWA5B2, TINF2, VSTM2L, HEXD, ANKMY2, TTTY21, OR2A14, LRIT1, GTPBP3, RPS18, NAPA,
METTL2A, UBE2B, LSM14B, MRPL20, CCL24, CCR6, ELMOD1, OAZ2, RNF19B, DMAC1, NUP210L, PRMT1, OR5B17, PRSS36, HLA-DOB, GEMIN7, RTL1, RTBDN, DCHS2, LCNL1, SHISA7, SHARPIN, IL36A, SPMIP8, FNDC11,
CLTA, SLX9P1, CD1B, DFFB, NKX2-3, TCEAL1, IGSF8, IGFL3, SCGB1C1, RBM5, GRHL1, SCAND1, SUMO1P1, GBE1, CEP63, TRAPPC6B, ZNF674, TFDP1, LY6G5C, MYL12B, TRUB2, OVCA2, SELENOH, CHMP4A, SMCO3,
FAM110C, WDR81, ADGRF3, KHDC1L, INSL4, DNAJC17, KCNV1, C12orf43, OTOR, KLC4, PART1, IFI35, MAGEA5P, MRGPRD, TMEM44, SIRT7, TUBB4A, NTF3, LIG3, IP6K3, C8orf34, ADAMTS8, ALKBH7, CDH6, TMEM242,
HES7, PI4KA, BMS1P4, THPO, COMMD3, NUDT16L1, SMDT1, TXNDC17, SYCN, DNAJB3P, MDH1B, MYPOP, SUMO3, SHLD2, BRF2, MRNIP, SLC37A3, ZNF606, UBE2O, LOC100132644, TAF11, PPME1, OTOF, GADL1, OTOA,
SCNN1B, LOC100130746, LINC00313, GOLGA6L2, PDX1, CT47A3, TMEM14B, C12orf56, FGD2, SPRR2E, C17orf107, ATP5MC2, IL5, SACK1E, C19orf25, TDRKH, ULBP2, HMHB1, WASH7P, TOR3A, ROGDI, TOMM5, PQBP1, TCEAL2, BASP1-AS1,
ASTN2, TIMM10, TCL1A, ODF2L, GEMIN8P4, DNAJC5, CROCC, PCYT2, UTP6, PPP1R11, SCGB3A1, LIPN, BRI3, PRSS53, TAF12, ARL16, EIF4A2, SPCS1, ERVV-1, PFN1P2, ANKRD24, NDUFAB1, CRX, DAP, NUBP2,
ZNF197, RANGAP1, URAD, LMO4, MRGBP, LYPD6B, MAFG-AS1, SH3YL1, APLP1, GFUS, DLK2, NUDT2, MAGEH1, LINC01102, EGR3, LSM4, CIAO2B, SNRNP27, DYNC1I1, AGAP4, AIMP2, BRD9, PLEKHO1, RHBDL1, SQSTM1,
KRT33B, LOC284441, NRG4, ZFTRAF1, ZMAT2, LOC391722, CACTIN, SUMO1, YIPF2, CSNK1A1L, GPR21, DEFB132, STARD5, NSMCE2, TMEM253, MRPL43, IDH1, CFAP65, CD1D, HHLA2, MIIP, STAG3L2, BBC3, MYO15A, RNPS1P1,
PDCD6, LTB4R2, MLF2, C4orf36, SLC6A18, ZNF793, C18orf32, NFATC2IP, INKA1, WDR70, BRME1, MISO1, MAMSTR, ACAT2, GJB3, NANOS1, DDX5, CACNB1, ZNF114, RAD51D, FREM3, PRR35, ANAPC11, DRG1, RIPPLY2,
ZMYND19, RAB4B, FSD1L, NUDT17, SH3BP5L, CCDC51, LACTB, SLC25A15, ZNF787, ITGB1BP1, SH3GL3, UBE2V2, CACNA1E, AP5Z1, OR10A2, AKR1E2, ARTN, TYW2, CT47A11, TTC9B, WAS, SLC25A4, LOC100286946, ACTRT1, C11orf71,
ARHGEF15, OR51D1, ZMIZ2, DSTNP3, RPL39L, UNC50, NCAPH2, GRK1, ELOC, RRP9, MAGEA1, NTPCR, DIS3L2, SLC5A1, OR5M3, NCR1, PPP1R7, UCK1, OR8J3, OR4D9, METRNL, TCERG1L, LOC100129361, A1BG, ACKR5,
SPATA16, ZNF584, NPY5R, GJA5, LOC643085, TAS2R60, FPR3, ITPR1, HSD17B7, AKTIP, CNNM1, BFAR, MAS1L, VMA12, CYP2C8, CSPP1, SPCS3, MYOD1, MACROH2A2, LOC644563, IFT52, COX4I1, ADGRG3, PPOX, E2F4,
FLYWCH2, GPX4, LOC284242, DEFB119, RTL4, NPBWR1, LY6G6C, ATP5F1A, CHCHD5, PPP4C, FAM25C, GJB1, LOC645195, LYLDT1, SAR1A, PACC1, MRPL21, CETN1, CHCHD2P6, TMEM51-AS1, PRDM6, SFXN3, MRPL4, CABP5, RMND5B,
WDR75, PNKD, CD99P1, RTN1, SPDYE3, DSG1, HSPA6, TWF2, PSMD9, TBCA, RUVBL1, AP1M1, MAGEA2, ADPRM, MAF1, KRTAP2-1, DPM2, LOC148413, KCNK2, FIMP1, OR1D2, UBAC2, CRY1, PCGF2, RTEL1,
TSEN15, KCTD7, SSTR4, FOXC2, HLA-DOA, MCRS1, SEMG2, DORIP1, LOC100129434, CCNP, TTC39C, SEMG1, ZNF747, GLRX, ME2, LARP6, FAM86JP, ZC4H2, COMMD1, CRIP2, NRAP, TIMM21, CHCHD6, TUBBP6, LOC100129478,
SMIM8, RTN2, GRB2, KCNA6, RNF125, CNFN, FAM174C, SF3A3, PSPN, NPRL2, GHRLOS, ERI3, ZNF829, TP53TG5, RALA, POLR1D, CRCT1, TMEM9, UCHL5, AMZ2, TBX22, WNT5B, ELAVL3, SETMAR, ERICH1,
MOB2, FAM241B, PRCC, FLOT1, MRPL55, TRMT61B, ERLEC1, CASP16P, ISCA1, CORO1B, PRR5, GFRA4, TRAF6, KLHL17, GSTCD, GJA10, SPAG7, LOC645166, SWSAP1, RAB40B, MAPK12, LOC646999, CASZ1, MOCS2, CLDN23,
CPNE8, PPP3R2, KRT3, IFITM5, CCDC12, CELA3A, MTMR14, SLC22A11, UGT2B11, EBNA1BP2, GPR119, KLHL18, UNC119, TEX35, SNHG15, MTX1, AK1, AP1S1, TCP11L1, MUC3A, TTTY14, AIP, RAMP2, TMEM239, EEF1A1P12,
APBB3, TARBP2, TDRD3, RNASE7, PPIEL, SCRT2, CC2D1B, EIF2B2, STAG3L4, CDSN, ABCA2, IL10RB, ZNF689, SLC16A11, CLN3, LINC02901, LOC729317, GGPS1, SLC9A2, MRPL49, PRSS56, PLBD2, MAFF, C15orf40, SENP3,
KHDRBS2, PRMT2, PANX3, PDRG1, MCHR2-AS1, HSPG2, SERPINB10, DCAF4, SNX25, BRK1, PLK3, ZNF362, ARFIP2, CTRB2, STYXL1, TMEM178A, WFDC10B, DDX11L2, CACNA1A, KCNE1, GON7, OR4A47, COA7, NUDT6, DEFB124,
TMEM185B, FLJ37035, MRPL41, KRT39, NAGK, SSBP3, STK16, FBXL19, FAM221A, RASL10A, ARRDC1-AS1, LOC79999, POLL, ACYP1, CCDC167, LOC440180, ARPC5, DPH7, DUSP4, LYSMD2, CCDC28B, KRTAP2-3, ARMH1, FRS3, EXOSC5,
ATP6V1F, BECN1, SHOX, LOC646719, PHOSPHO1, FAM219B, FBF1, CHMP5, RSL24D1, VILL, DNAI2, LOC283683, KHDC3L, CLRN2, SCO2, NIPSNAP3B, AFMID, OR51T1, EIF4H, MEOX1, ZNF846, SUN1, PNPLA5, SDHC, ERLEC1P1,
DCUN1D5, YPEL3, HTR7P1, DEFB129, PRKAR1B, FHL1, NHSL1, MIR137HG, PTRH1, TTC9C, RTN4R, IGF2-AS, LINC00839, MED8, LOC387820, OR11H12, CCDC90B, UBN2, FABP6, XTBD1, IL17F, MYBPHL, GDF6, MRPS24, KY,
NUTF2, ENOPH1, SAR1B, WDR74, SH2D6, ECSIT, ANKS3, C16orf90, SFN, CPSF4, CARS2, ADRM1, ACACA, LOC729313, KHDC1, TMEM50A, EGLN2, VEZT, LOC100131785, ZNF311, PCAT4, GPR142, PRR13, SLC52A1, NCR3,
DAB1, SUMO4, IGFALS, BAP1, CCN5, NHLRC1, RABL2A, ENDOG, LZTR1, CETN2, GCK, SMG9, LOC441455, DUSP26, TAGLN3, ARHGAP42, LOC90246, STARD10, CCDC124, FLJ40288, ZKSCAN4, LOC730098, RNF146, DNM1P46, ATG101,
MBD1, USF2, KRTAP9-8, LOC494141, BLVRA, OR6W1P, SETD4, DNAH3, FLJ45513, CTAGE10P, SIX5, RRP7BP, MUS81, ZNF324B, TXNDC11, ATP8B3, STX12, AZU1, TPP2, HNRNPU, OR10H5, EPHX3, SLAMF8, DDB2, EIF5A,
C2CD4A, ACD, CSRP1, NOP14, MAGEC3, COX8C, BOLA2, RNF41, VMP1, NARS2, LYPD2, TRPV5, GATB, HAUS2, MT4, IFNL2, NGRN, UFSP1, FASTKD4, BRCC3, ANHX, ACTG1P4, PPA2, SLBP, BMP1,
SNX7, XAB2, LOC646517, IQSEC3P3, CHAC2, OR5D14, ZNF333, ST3GAL3, NOL4L, KCNQ5, KCTD3, DNAH17, SPSB3, RAB40AL, OR2F1, NIP7, RNF8, UBAC1, IFT27, GDPD4, SCD5, KLHL29, HPF1, HIP1R, SDHB,
FBXW12, OR2AK2, MIF, OR1D4, VCP, PAK1IP1, WBP2NL, SAT2, CFL1P1, EFNA2, EIF4A1P4, GALK2, ZACN, EFCAB6, FH, VKORC1L1, REM2, MLX, SCAF4, DENR, MAGI3, PTPN9, C11orf42, LRRC37B, LOC642131,
FDPS, CYC1, NUDT10, TRMT9B, PA2G4, FDFT1, ITGA3, FAM161B, TMEM192, SETSIP, CAVIN4, SPATA25, OR4X2, OPN1MW, CEP15, SSTR2, MORF4, TAF4, POU6F1, PSMC2, ZNF622, AKR1A1, FAM131B, C3orf62, SEC13,
RAB1A, CYBC1, OR2J2, ACTL9, SLC12A1, EPS8, PSMC1P4, BZW2, NLRP9, ATAD3C, ATXN1L, PPP1CA, FHL2, LOC643797, PLPP5, SNAPC2, ULBP1, ENOX1, EIF4EBP1, GAL3ST3, DDX49, MRPS21, RNF166, TEC, NAGPA,
VTI1B, SLC44A1, SIRAL1

Low expression (123):
PDPR, ANO6, ZC3HAV1, PREX1, ETS1, KNTC1, PTAR1, GASK1B, DNAAF1, IL17RA, UFSP2, CRTAP, TPR, KIF1B, LAMP2, PARD3B, UAP1L1, TLR6, ID1, IPO9, IFIT1, ZNF275, PLEKHG4, SUZ12, RXRA,
CNN2, MRAP2, TRERF1, HTRA3, MBNL1, AXL, ZCCHC24, ANP32E, PWWP3B, LOC100129034, CBX5, HSP90B1, PTTG2, ASB11, FBXL7, CAVIN1, TAPT1-AS1, PTTG1, TRPS1, LOC100129935, ZMYM4, NAPEPLD, LPAR6, FAM53C, FAM107A,
MLEC, PALLD, SLC41A1, KIF11, PTPRQ, DHRS3, IFI44, JAG1, ADAMTS5, ATP11A, SEMA5A, NEK2, NR3C1, TDRD12, MAPK1IP1L, TMTC1, SIGLEC14, ENPP6, GNGT2, FILIP1, C1orf198, FOXO1, ARHGAP6, STT3A, SLC46A2,
CNOT6L, PAG1, HLA-DPB1, CLEC18A, KLHL42, PGAP1, SHCBP1, RIMOC1, C14orf132, PLOD2, MEGF10, FGFR2, KIF12, ORC3, HRH1, LOC729305, TK1, NID2, OVOS1P, ARHGAP29, ITGAV, ANKRD9, RPGR, NDE1, ATP1A2,
FAM120A, SEMA4D, CBL, SPARC, KITLG, SHC1, MDFIC, POU2F1, HACD3, PDIA3P1, FBN2, PTTG3P, PRDM16-DT, ABCG2, MMP1, LRP10, RAD51AP1, LGALS7B, ABAT, SELENOP, NOTCH2NLA, MAP3K2, ZNF652
